# protein polymerization

Organism: Rattus norvegicus
Source: Gene Ontology annotations
Aspect: biological process
Evidence codes: IDA direct assay; IEA electronic annotation; IMP mutant phenotype; ISO sequence orthology; ISS sequence or structural similarity

The process of creating protein polymers, compounds composed of a large number of component monomers; polymeric proteins may be made up of different or identical monomers. Polymerization occurs by the addition of extra monomers to an existing poly- or oligomeric protein.

Genes annotated directly (6):
- Casq1 (calsequestrin 1): involved in, ISS; IEA; ISO
- Crp (C-reactive protein): involved in, IDA PMID:1737750
- Dnm2 (dynamin 2): involved in, IMP PMID:35620056; ISS; ISO
- Mid1ip1 (MID1 interacting protein 1): involved in, ISS; ISO
- Nefl (neurofilament light chain): involved in, IDA PMID:17157386
- Vtn (vitronectin): involved in, IDA PMID:17369286

Genes annotated directly: involved in, ISO (6):
Casq2, Chmp2a, Chmp4b, Mapt, Orc4, Ube2m

Genes annotated directly: involved in, IEA; ISO (5):
Chmp3, Fga, Fgb, Fgg, Gpx4

Further genes annotated to more specific terms (83):
Abl1, Aif1, Akap9, Arpc2, Arpc4, Catip, Cav1, Ccdc57, Ccdc66, Cd2ap, Cep192, Cfap100, Ckap2, Ckap5, Clasp1, Clasp2, Clmp, Cnp, Cobl, Coro7, Cpap, Csnk1d, Diaph1, Diaph2, Diaph3,
Fam107a, Fbxo5, Fgf13, Fhdc1, Gas7, Golga2, Gorasp2, Gsn, Gulp1, Hdgfl3, Krt5, Lmod2, Map4, Map7d3, Mapre1, Micall2, Msrb1, Msrb2, Mtss1, Mzt1, Nde1, Ndel1, Nin, Prkn, Rac1,
Rhod, Rhot1, Rnf135, Slain1, Slain2, Slc39a13, Ssna1, Tppp, Tppp3, Tpx2, Trim32, Trim6, Trpv4, Ttc17, Tuba1a, Tubb1, Tubg1, Tubg2, Tubgcp2, Tubgcp3, Tubgcp4, Tubgcp5, Tubgcp6, Ube2c, Ube2k,
Ube2s, Vasp, Vil1, Was, Washc3, Washc5, Wasl, Wdr72

Identifier: GO:0051258
Synonyms: protein polymer biosynthesis; protein polymer biosynthetic process; protein polymer formation
Parent terms: is a protein-containing complex assembly
Child terms with annotated genes: free ubiquitin chain polymerization (8); actin filament polymerization (30); intermediate filament polymerization (2); microtubule polymerization (46)
